Set: regulation of postsynaptic membrane potential (GO:0060078)
Species: Drosophila melanogaster
Database: FlyEnrichr library GO Biological Process GeneRIF Predicted zscore
Set type: genes predicted for the term from their co-expression with genes already linked to it

Genes (108):
tup, Aplip1, wnd, PlexB, chn, futsch, Syt4, Plc21C, Appl, Toll-7, emc, Galphao, 5-HT1A, ey, Lar, Nrx-1, trn, Nlg2, heph, Hr3, Dop1R2, Syn, ths, Zyx, wit,
Cip4, elav, Nlg3, ctp, Pur-alpha, pHCl-1, tow, CASK, dally, drl, Cow, noc, toy, dlg1, Eip75B, pre-mod(mdg4)-AD, Ace, cmpy, jing, pum, TBPH, Nep3, RhoGAPp190, shi, Atg1,
hth, dnc, nmo, Schip1, Syt1, Ephrin, Pka-C1, comm, AGO1, miple1, Gfrl, Lis-1, fwe, unc-13, Rbfox1, brp, EcR, Psi, Rab3, mGluR, Toll-6, fred, Pvf3, eIF4EHP, mei-P26,
aPKC, Octalpha2R, rg, Nf1, ewg, bchs, jeb, Alk, Eph, side, CadN, ab, Shal, sr, 5-HT2B, unc-104, Sdc, Rbp, Actbeta, CaMKII, Ten-a, RabX4, Ggamma1, Sema1a, Hs3st-A,
nSyb, Mkp3, Sxl, pan, 2mit, Snap25, Sema2b, Lrp4
